Charcot-Marie-Tooth disease type 2I
Homo sapiens, GenCC gene-disease validity submissions

Identifier: MONDO:0011889

Genes (1):
- MPZ (myelin protein zero): supportive (autosomal dominant, Orphanet) PMID:20301462
